Organism: Homo sapiens
Source: ChEA3 tissue library, hematopoietic
Content: genes co-expressed with the factor in samples of this tissue

Co-expressed genes (300):
PCNPP2, CYP1A1, SLC8A3, KCNIP1, UBQLN4P1, TRNT1, HAUS8P1, NDUFA5P6, RP11-512N21.1, RP11-11L12.2, NEUROD4, CRYBB2P1, AC093166.4, RP11-51E20.1, MTND3P19, FRMD7, RP11-20P5.2, U82670.9, ATP8B3, RP11-480O10.2, RPL36AP41, CTC-559E9.2, RP11-358N4.6, RP11-345K9.3, LGALS17A,
RPL12P43, RBMY1HP, RP3-461F17.3, TAMM41, MTCO3P2, MUSK, SREK1IP1, UNC13C, RP11-72H11.1, NRAP, RP11-58E21.1, HOXC6, RP3-525L6.2, KRABD5, RP11-561O4.1, FRMPD3, BFSP2, TATDN2P3, RPS26P47, NOVA2, USP54, PCNPP5, ZRANB3, KRTAP13-5P, RP11-366M4.12,
RP11-167N24.3, CTD-2526A2.5, ECM1P2, MTND3P6, RP11-24P24.1, RP11-654F3.1, RP11-529A4.7, OR6B2, EI24P3, DEFB112, RP11-80F22.8, GPRC6A, RP11-1277H1.3, CFHR3, CLRN2, FGFBP3, RP11-690C23.4, RP11-117N2.2, LIPG, PRRT3, NANOG, RPL21P1, L3MBTL1, NBPF25P, OR5M14P,
VN1R96P, CSNK2A1, RP11-560G2.2, DIO2, SAP18P1, RP11-536C10.10, RP4-789D17.4, RP11-550C4.4, TMEM144, GLIPR1L2, CGN, BNIP3P23, RP11-33E15.1, BCL10, SLC14A2, RP11-160C18.4, RP6-22P16.1, GALNT18, AC012493.1, ZNF157, HAUS2, PPFIBP1, ARHGAP10, RP11-98D18.7, RP11-524L6.4,
CYB5AP4, AC097374.2, RP11-617J18.1, KLF2P2, OR5AN1, MAS1, RP11-118B18.3, CLN5, SPINK5, SHBG, DRAXIN, RP11-270M14.1, POPDC1, RP11-501M7.1, SAMD5, SLC28A2, PSMC1P12, NTRK3, GNRHR2, PACRGL, OR7K1P, EPB41L4A, SUCLA2P3, VENTXP4, PIWIL2,
CRYBB2, MYH7B, CA14, SCN3B, AK9, ME2, OR51J1, FKRP, HAUS1P1, USHBP1, EPHA1, SNX31, HAMP, CA5A, EI24P4, DRC9, ZNF843, SMIM31, MDS2, RP11-75A9.3, EML1, AC007326.9, ZNF439, RP11-416L21.1, CTC-235G5.2,
KERA, CAV2, CTC-281F24.3, DET1, ZNF674, PLPP2, FUT2, BNIP3P18, ZNF484, MYO15A, RP11-820K3.3, SULT2A1, KCNE1, PRICKLE3, RP11-597G23.1, RP11-26H16.1, RAD1, NAALADL2, TNFSF11, MOGAT3, RP11-124D2.7, ZNF544, RP11-425D10.1, HMGB3P18, LL0YNC03-29C1.1,
CCNB1IP1P2, TCF23, RP11-266L9.3, Z95704.3, UBL3, ZNF383, IL12RB1, TMEM116, TPTEP1, MANSC1, GGT6, SH2D3A, TSPAN10, RPS7P15, SOX13, CTD-2265D6.2, RNF207, AC010731.6, RP11-170L3.7, PRR13P5, GTF3AP1, VASH2, OR10AD1, KCNK3, MAST1,
AC110926.4, USP32P1, SPPL2C, DNAH7, RP1-131F15.2, PRSS42P, DIPK2B, TERB2, CIART, DCTN1, AC073325.2, NAP1L3, GTF2IRD2P1, GHR, MTCYBP3, AC026248.1, MRI1, CDKL5, CATSPERB, SLIRP-OT1, ZNF470, ABCA8, GTF2IRD1, TSLIG3C, KRTAP6-3,
RP11-507K13.4, UPK1B, SUB1P3, SSTR2, AC090154.1, SLC51A, GAREM2, OPHN1, MOBP, ESRP1, CATSPERG, LINC03042, SENP8, MRPS17P1, EDA, ASTN2, CTC-340A15.1, SRD5A1, RP4-635A23.4, VSIG1, FAM90A24, P2RX5-TAX1BP3, RP11-112N19.2, GSTT4, PDE4C,
FFAR4, MCF2L2, LRIG2, RP3-449O17.1, RP11-15G8.1, AL136097.1, A2ML1, PRKN, NDUFB4P1, RPL26P31, PCTP, RP11-588F10.1, PTGIS, DENND2A, EEF1E1P1, WTIP, ZBTB8B, PIGR, BMPR1A, PKD1L2, RP11-355O1.7, ZFP14, RGS22, ZNF382, ELOCP33,
SWSAP1, CLBA1, CTD-2122P11.1, PKD2L2, C5AR2, TCTN2, ESYT3, TMEM130, KLB, KIF3A, RPL21P135, DACT3, PPIG, CUL3, RPLP0P2, GAPDHP61, CHRNB4, ANKDD1B, PDZD7, RPS26P13, UBQLN4, SERF1A, RPL7L1P5, PCDHA10, CNGB1

Transcription factor: ZNF623 (zinc finger protein 623)
